BHLHA15 (basic helix-loop-helix family member a15)
Homo sapiens, ChEA3 tissue library, lung

Content: genes co-expressed with the factor in samples of this tissue

Co-expressed genes (300):
PDIA4, HYOU1, AARS1, KRT83, SYVN1, MSTO1, LONP1, MANF, PREB, PDIA6, SLC1A5, SLC3A2, MSTO2P, PYCR1, SDF2L1, TCEA1, HSPA5, SLC39A14, SLC4A2, FICD, P4HB, TRIB3, SEC23B, RBCK1, ISOC2,
MAFG, MARS1, HKDC1, ATP2A2, CNOT3, SLC45A4, DNAJC12, PSAT1, AP3D1, SEL1L, SEPHS2, RP11-757F18.3, MAP7, AKR1B10P1, LRRC59, ESRRA, CEBPG, DNAJB11, ZNF787, CRELD2, XPOT, GSK3A, SQSTM1, ENTPD6, HSP90B1,
TCEA1P3, NPIPB7, MTFR1, IDH1, RUSF1, KRT81, SCARB1, AIFM2, TSSK5P, MTHFD2, CD99L2, MAP3K10, DNAJA3, GJD3, RP11-435I10.3, PCK2, MAGT1, IBTK, SLC7A1, CTDNEP1, AHCY, ZNF768, SLC16A13, SLC33A2, TMED2,
HID1, PPIB, GFPT1, AGR2, TMEM214, SCAF1, RHPN2, LTBR, G6PD, AXIN1, KDELR1, PRAG1, SNRPA, HSPA9, GCNT3, TNFRSF10B, ARHGAP39, TWNK, AMIGO2, GDF15, ARSL, OSBP, RPL23AP42, SLC35B1, SLC38A10,
DDX54, SHMT2, PCDHAC1, SRXN1, RPS16, ADM2, C5, UCN, SMYD5, COASY, CLPTM1, OSGIN1, UGT1A9, DHCR7, CTBP2, SLC52A2, RPLP0, DOK7, GMPPB, NR0B1, RP11-49I11.2, ZNF777, ZNF146, VN1R48P, RP11-757O6.6,
SELENOS, PTPRH, ZNF865, DHX34, HERPUD1, PIGO, PCDHAC2, IER5L, FA2H, CDC25B, FBL, RNF187, CBX8, SRC, RASSF10, MOGS, CORO1B, MAPK6, RAB10, PRMT1, MLST8, GPX2, RPH3AL, TMEM184A, DDRGK1,
PVR, DDIT3, NFE2L1, ASNS, IARS1, NR2F6, LTAP1, RPN2, CANT1, MTMR4, CDR2L, SYMPK, ZBTB7B, UBALD1, REPIN1, ETV4, GLI1, SLC7A5, ZNF598, PCDHA11, FAM131C, RSAD1, SCRIB, CANX, ARFIP2,
GOT1, GPI, TVP23C-CDRT4, BOP1, CTD-2269E23.4, PAK4, MISP, ECI1, STEAP1, PELP1, GARS1, NRCAM, MIS12, CDC37P1, DPY19L2P5, PRYP1, YTHDF1, HTR1D, HM13, CPLX2, MRM1, MFHAS1, LRP5, FOXA3, POLRMT,
STRN4, CCDC97, RDH10, CERS2, PYGB, CUEDC1, ATXN7L3, GRIN2D, IFRD2, ATXN2L, PCNX3, CENPB, STEAP3, RP5-1187M17.10, AKT1S1, PHKA1, KIAA1549, NALF2, RRP12, LINC00328-2P, GRAMD1A, MRPS35, KCTD15, SND1, SOX12,
TRAF7, CLCN7, PC, IGFL1P1, STT3B, SLC51B, TKT, ERLEC1, IGFBP1, SMOX, TRIM28, CAD, GCN1, GALNT7, SLC10A4, MRPL12, IPO4, RAB3IL1, MEN1, ENTR1, YDJC, DBNDD1, U2AF2, JUP, FOXK2,
DUSP4, PRMT5, TRAF4, SPSB2, SUPT5H, SARS2, IRF2BP1, SIX5, FSCN2, INTS1, SAMD4B, PRR15, RAP1GAP, TMED7, PRPF19, GIT1, CTD-3199J23.6, NOMO1, HSF1, MYPOP, ALG12, GSR, TMEM250, SACK1G, IGDCC4,
AIFM1, SSTR5, FOXD3, CNNM1, LGR4, GALE, MBTPS2, SEMA4G, UBQLN4, PES1, BCAN, ISCA1P4, ACSL3, RPL9P29, GANAB, STK32C, PGD, IRAK1, FADS2, SMOC1, RAB15, FBXO17, SCD, SREBF1, HNRNPUL2-BSCL2
